# CCDC68

Organism: Homo sapiens
Source: miEAA, miRTarBase mature

microRNAs (10):
hsa-miR-124-3p, hsa-miR-1827, hsa-miR-4649-3p, hsa-miR-4722-5p, hsa-miR-4768-3p, hsa-miR-665, hsa-miR-6808-5p, hsa-miR-6893-5p, hsa-miR-7160-5p, hsa-miR-940
